Organism: Homo sapiens
Source: Harmonizome
curated annotations of genes with biological processes

EOMES, TNFSF8, TOX (CD8-positive, alpha-beta T cell differentiation; The process in which a relatively unspecialized T cell acquires specialized features of a mature CD8-positive, alpha-beta T cell. (Gene Ontology, GO_0043374))
JAK3 (response to interleukin-15; Any process that results in a change in state or activity of a cell or an organism (in terms of movement, secretion, enzyme production, gene expression, etc.) as a result of an interleukin-15 stimulus. (Gene Ontology, GO_0070672))
ACE, EIF2AK2, KAT7, N4BP2L2, PDCD2, THPO (regulation of hematopoietic stem cell proliferation; Any process that modulates the frequency, rate or extent of hematopoietic stem cell proliferation. (Gene Ontology, GO_1902033))
EEA1 (synaptic vesicle to endosome fusion; Fusion of a synaptic vesicle with the membrane of an endosome. (Gene Ontology, GO_0016189))
TREM2 (positive regulation of CAMKK-AMPK signaling cascade)
GSK3B (negative regulation of dopaminergic neuron differentiation)
ASCL1, GRHL2, NFIB (lung epithelial cell differentiation; The process in which a relatively unspecialized cell acquires specialized features of an epithelial cell that contributes to the epithelium of the lung. (Gene Ontology, GO_0060487))
ALOX5, SERPINE1, SLC12A2, TNF (negative regulation of vascular wound healing; Any process that decreases the rate, frequency, or extent of blood vessel formation when new vessels emerge from the proliferation of pre-existing blood vessels and contribute to the series of events that restore integrity to damaged vasculature. (Gene Ontology, GO_0061044))
CORO1C, TMCC1 (endosome membrane tubulation)
GRHL2, HOXA7, REG3A, REG3G, SRSF6 (negative regulation of keratinocyte differentiation; Any process that stops, prevents, or reduces the frequency, rate or extent of keratinocyte differentiation. (Gene Ontology, GO_0045617))
WNT7B (trachea cartilage development; The process whose specific outcome is the progression of the tracheal cartilage over time, from its formation to the mature structure. Cartilage is a connective tissue dominated by extracellular matrix containing collagen type II and large amounts of proteoglycan, particularly chondroitin sulfate. (Gene Ontology, GO_0060534))
PIERCE1, CFAP45, CFAP52, ENKUR, LOC100128908 (establishment of left/right asymmetry)
NOS3 (negative regulation of muscle hyperplasia; Any process that stops, prevents, or reduces the frequency, rate, or extent of muscle hyperplasia. (Gene Ontology, GO_0014740))
BIRC2, GABARAP, PPIA, TCF25, TRIM44 (regulation of protein K48-linked ubiquitination)
SLC8A1, SOD1 (relaxation of smooth muscle; A process in which the extent of smooth muscle contraction is reduced. Smooth muscle differs from striated muscle in the much higher actin/myosin ratio, the absence of conspicuous sarcomeres and the ability to contract to a much smaller fraction of its resting length. (Gene Ontology, GO_0044557))
CYP2F1 (naphthalene catabolic process)
CHFR, NABP1, NABP2, ZWINT (cell cycle checkpoint signaling; A cell cycle process that controls cell cycle progression by monitoring the integrity of specific cell cycle events. A cell cycle checkpoint begins with detection of deficiencies or defects and ends with signal transduction. (Gene Ontology, GO_0000075))
IL33 (regulation of cellular defense response)
PAX2, PAX8, PKD1, SOX8, SOX9 (metanephric nephron tubule morphogenesis; The process in which the anatomical structures of a metanephric nephron tubule are generated and organized. A metanephric nephron tubule is an epithelial tube that is part of the metanephric nephron, the functional part of the metanephros. (Gene Ontology, GO_0072282))
FOXF1 (embryonic ectodermal digestive tract development; The process, occurring during the embryonic phase, whose specific outcome is the progression of the ectodermal gut over time, from its formation to the mature structure. (Gene Ontology, GO_0048611))
CARTPT, FGF12, FMR1, GLRA1, HCRT, TYMP (regulation of transmission of nerve impulse; Any process that modulates the frequency, rate or extent of transmission of a nerve impulse, the sequential electrochemical polarization and depolarization that travels across the membrane of a neuron in response to stimulation. (Gene Ontology, GO_0051969))
ERRFI1, FOXF1, STRA6, TCF21 (lung vasculature development; The biological process whose specific outcome is the progression of a lung vasculature from an initial condition to its mature state. This process begins with the formation of the lung vasculature and ends with the mature structure. The lung vasculature is composed of the tubule structures that carry blood or lymph in the lungs. (Gene Ontology, GO_0060426))
FCGR2B (negative regulation of hypersensitivity; Any process that stops, prevents, or reduces the frequency, rate, or extent of hypersensitivity. (Gene Ontology, GO_0002884))
AKR1B1 (cellular hyperosmotic salinity response; Any process that results in a change in state or activity of a cell (in terms of movement, secretion, enzyme production, gene expression, etc.) as a result of detection of, or exposure to, an increase in the concentration of salt (particularly but not exclusively sodium and chloride ions) in the environment. (Gene Ontology, GO_0071475))
BASP1, CD24, KLF15, PROM1, PTPRO, WT1 (glomerular epithelial cell differentiation; The process in which a relatively unspecialized cell acquires specialized features of a glomerular epithelial cell. Glomerular epithelial cells are specialized epithelial cells that form part of the glomerulus; there are two types, glomerular parietal epithelial cells and glomerular visceral epithelial cells. (Gene Ontology, GO_0072311))
COPS5, RAB11A, RAB27A (exosomal secretion; The process whereby a membrane-bounded vesicle are released into the extracellular region by fusion of the limiting endosomal membrane of a multivesicular body with the plasma membrane. (Gene Ontology, GO_1990182))
ATIC, GART, PAICS, PFAS ('de novo' IMP biosynthetic process; The chemical reactions and pathways resulting in the formation of IMP, inosine monophosphate, by the stepwise assembly of a purine ring on ribose 5-phosphate. (Gene Ontology, GO_0006189))
SLC6A2, SLC6A3, SNCA (catecholamine uptake involved in synaptic transmission; The uptake of catecholamine neurotransmitters by neurons or glial cells. This process leads to inactivation and recycling of neurotransmitters. (Gene Ontology, GO_0051934))
PPP1R16B, YWHAE (negative regulation of peptidyl-serine dephosphorylation; Any process that stops, prevents or reduces the frequency, rate or extent of peptidyl-serine dephosphorylation. (Gene Ontology, GO_1902309))
VPS4A (contractile ring contraction)

Collection: GO Biological Process Annotations 2023
